# BIOCARTA_PCAF_PATHWAY

Organism: Homo sapiens
Source: MSigDB C2, Enrichment Map gene sets

Genes (12):
KAT2B, IRF1, IRF3, IRF7, HMGB1, IRF2, IRF4, CREBBP, ATF2, RELA, NFKB1, JUN
